Organism: Canis lupus familiaris
Source: Gene Ontology annotations
Aspect: cellular component
Evidence codes: IEA electronic annotation

Genes annotated directly: is active in, IEA (7):
- ADGRB3 (adhesion G protein-coupled receptor B3)
- C1QL1 (complement C1q like 1)
- C1QL2 (complement C1q like 2)
- ITGB1 (integrin subunit beta 1)
- PLXNA4 (plexin A4)
- PLXNC1 (plexin C1)
- SORT1 (sortilin 1)

GO term: cerebellar climbing fiber to Purkinje cell synapse
A synapse of a climbing fiber onto the dendrites of a Purkinje cell in cerebellum. The climbing fiber originates from the inferior olivary nucleus of the medulla oblongata.
Identifier: GO:0150053
Synonyms: cerebellar climbing fibre to Purkinje cell synapse
Parent terms: is a asymmetric, glutamatergic, excitatory synapse
